Organism: Mus musculus (genes given as human orthologs)
Source: Harmonizome dataset MPO Gene-Phenotype Associations
Set type: phenotype
Association: gene-phenotype associations from phenotyping studies of knockout mice
Measurement: association by various assays depending on phenotype

Genes (48):
- ACE (angiotensin I converting enzyme)
- ADAM15 (ADAM metallopeptidase domain 15)
- ANTXR1 (ANTXR cell adhesion molecule 1)
- ANXA1 (annexin A1)
- APC (APC regulator of Wnt signaling pathway)
- ARHGEF4 (Rho guanine nucleotide exchange factor 4)
- ARL6IP5 (ARF like GTPase 6 interacting protein 5)
- CCM2L (CCM2 like scaffold protein)
- CCR2 (C-C motif chemokine receptor 2)
- CD248 (CD248 molecule)
- CD44 (CD44 molecule (IN blood group))
- CXCR2 (C-X-C motif chemokine receptor 2)
- CYBB (cytochrome b-245 beta chain)
- DOT1L (DOT1 like histone lysine methyltransferase)
- ETS2 (ETS proto-oncogene 2, transcription factor)
- FBLN5 (fibulin 5)
- FZR1 (fizzy and cell division cycle 20 related 1)
- GPR68 (G protein-coupled receptor 68)
- GZMB (granzyme B)
- H2AX (H2A.X variant histone)
- HCST (hematopoietic cell signal transducer)
- HPRT1 (hypoxanthine phosphoribosyltransferase 1)
- ID1 (inhibitor of DNA binding 1)
- IDH2 (isocitrate dehydrogenase (NADP(+)) 2)
- IL12RB2 (interleukin 12 receptor subunit beta 2)
- IL1B (interleukin 1 beta)
- IL6R (interleukin 6 receptor)
- KIT (KIT proto-oncogene, receptor tyrosine kinase)
- KRAS (KRas proto-oncogene, GTPase)
- MGAT5 (alpha-1,6-mannosylglycoprotein 6-beta-N-acetylglucosaminyltransferase)
- MMP1 (matrix metallopeptidase 1)
- MMP2 (matrix metallopeptidase 2)
- MSI2 (musashi RNA binding protein 2)
- MUC1 (mucin 1, cell surface associated)
- NRP1 (neuropilin 1)
- PDCD1 (programmed cell death 1)
- PGF (placental growth factor)
- PLAU (plasminogen activator, urokinase)
- PLD1 (phospholipase D1)
- PLG (plasminogen)
- PTGER1 (prostaglandin E receptor 1)
- PTGER2 (prostaglandin E receptor 2)
- PTP4A3 (protein tyrosine phosphatase 4A3)
- RALGDS (ral guanine nucleotide dissociation stimulator)
- SKIL (SKI like proto-oncogene)
- STAG1 (STAG1 cohesin complex component)
- TP53 (tumor protein p53)
- TRIM27 (tripartite motif containing 27)

Gene list: decreased tumor growth/size
less than expected development of tumorous growth when compared to controls (Mammalian Phenotype Ontology, MP_0003447)
Link: http://www.informatics.jax.org/searches/Phat.cgi?id=MP:0003447
